PD227964
Homo sapiens, Probes & Drugs

Targets (9):
- FBXO3 (F-box protein 3): biochemical pActivity 4.75
- HTT (huntingtin): biochemical pActivity 5.15
- KDM4E (lysine demethylase 4E): biochemical pActivity 4.55
- KMT2A (lysine methyltransferase 2A): biochemical pActivity 5.75
- L3MBTL1 (L3MBTL histone methyl-lysine binding protein 1): biochemical pActivity 4.75
- LMNA (lamin A/C): biochemical pActivity 4.8
- MAPT (microtubule associated protein tau): biochemical pActivity 4.6
- MEN1 (menin 1): biochemical pActivity 5.75
- RORC (RAR related orphan receptor C): biochemical pActivity 5.45
